Hypoalphalipoproteinemia primary
Homo sapiens, Enrichr library Rare Diseases GeneRIF ARCHS4 Predictions

Set type: genes associated with a disease
Resource: https://www.ncbi.nlm.nih.gov/gene/about-generif

Genes (200):
APOC2, GBP7, ARG1, MAT1A, APOC3, ADH6, CYP4A11, SLC28A1, GCKR, HAO1, ALB, PCK2, OTC, UGT1A3, ABCG8, ADH1A, AHSG, SAA4, SLC2A2, ARSL, FCN2, CFHR4, C3P1, F10, CYP2E1,
PCSK6, AKR1C4, SLC25A47, UGT1A4, CFHR1, EHHADH, ABCB11, SLCO2B1, CYP2A6, CFHR2, A1BG, AGT, ORM2, HRG, ACOX2, RBP5, MST1P2, EPHX1, F7, F12, ITIH1, TAT, PIPOX, ACSM2A, CFB,
BHMT2, F9, SULT2A1, GYS2, SLC39A14, ABCC6, ACSM2B, APOH, HP, KNG1, CPB2, ASL, UROC1, C6, F13B, SELENOP, RBP4, TDO2, UGT2B4, PGLYRP2, HGFAC, C9, PLG, C8B, ASGR1,
HPR, GJB1, CYP2D6, CYP27A1, SERPINA5, SLC38A3, C3, CPN1, CYP2B6, APOA2, POR, CYP4A22, FGG, G6PC1, C8A, FGB, TF, BAAT, INHBC, PC, PAH, FMO3, ACAA1, APOM, ANG,
AFM, F11, C4B, MST1, CYP2C8, APOC1, C5, PLGLB2, SARDH, F2, GLYATL1, A1CF, ASGR2, F5, GLYCTK, C4A, ACSM5, FMO5, HPD, RP5-966M1.6, MBL2, DPYS, APOB, AOX1, TMPRSS6,
AMDHD1, VTN, ADH4, SMLR1, CYP4F2, HPN, CYP2C9, C2orf72, LAMP1, SERPINC1, ARHGEF10L, TMEM82, SLCO1B1, APOF, RGN, MTND4P20, GLTPD2, PRODH2, RP4-608O15.3, SERPINA4, SEC16B, HABP2, PLA2G12B, HPX, AGXT2,
GNMT, SLC26A1, HMGCS2, NR1I2, SERPINF2, CFHR5, UGT2B10, APCS, HSD17B6, AGXT, APOA5, ALDH4A1, SERPIND1, LPA, HYAL1, ABCB4, NR1H4, AMBP, HGD, PON1, FGL1, ORM1, SERPINA7, HAO2, CFHR3,
MASP2, SLC10A1, GLYAT, UGT2B7, C4BPA, MLXIPL, ITIH3, APOC4-APOC2, SERPINA1, SDS, FTCD, TM4SF5, ABCG5, SLC22A7, SLC22A1, ACOT12, C2, BHMT, ITIH4, PROC, SERPINA11, CYP8B1, FGA, HNF4A, ITIH2
